Methimazole
Homo sapiens, Harmonizome dataset HMDB Metabolites of Enzymes

A member of the class of imidazoles that it imidazole-2-thione in which a methyl group replaces the hydrogen which is attached to a nitrogen. (Chemical Entities of Biological Interest Ontology, CHEBI_50673)

Link: http://www.hmdb.ca/metabolites/HMDB14901
Set type: metabolite
Association: protein-metabolite associations by manual literature curation
Measurement: association by literature curation

Genes (9):
- CYP1A2 (cytochrome P450 family 1 subfamily A member 2)
- CYP2A6 (cytochrome P450 family 2 subfamily A member 6)
- CYP2B6 (cytochrome P450 family 2 subfamily B member 6)
- CYP2C19 (cytochrome P450 family 2 subfamily C member 19)
- CYP2C9 (cytochrome P450 family 2 subfamily C member 9)
- CYP2D6 (cytochrome P450 family 2 subfamily D member 6 (gene/pseudogene))
- CYP2E1 (cytochrome P450 family 2 subfamily E member 1)
- CYP3A4 (cytochrome P450 family 3 subfamily A member 4)
- TPO (thyroid peroxidase)
